Dental Pulp Exposure
Rattus norvegicus, Rat Genome Database disease ontology annotations

The result of pathological changes in the hard tissue of a tooth caused by carious lesions, mechanical factors, or trauma, which render the pulp susceptible to bacterial invasion from the external environment.

Identifier: DOID:9000930
Parent terms: is a dental pulp disease
Evidence codes: IEP expression pattern

Genes annotated directly (6):
- Hcn3 (hyperpolarization-activated cyclic nucleotide-gated potassium channel 3): IEP PMID:17645513
- Optn (optineurin): IEP PMID:16109995
- Cd86 (CD86 molecule): IEP PMID:20113783; IEP PMID:20171363
- Hcn1 (hyperpolarization-activated cyclic nucleotide-gated potassium channel 1): IEP PMID:17645513
- S100b (S100 calcium binding protein B): IEP PMID:20043976
- Hcn2 (hyperpolarization activated cyclic nucleotide gated potassium and sodium channel 2): IEP PMID:17645513
